GO term: dendritic spine maintenance
Species: Rattus norvegicus
Database: Gene Ontology annotations
Description: The organization process that preserves a dendritic spine in a stable functional or structural state. A dendritic spine is a specialized protrusion from a neuronal dendrite and is involved in synaptic transmission.
Identifier: GO:0097062
Parent terms: is a cellular component maintenance; is a dendritic spine organization
Aspect: biological process
Evidence codes: IBA biological aspect of ancestor; IGI genetic interaction; IMP mutant phenotype; ISO sequence orthology

Genes annotated directly (7):
- Mtmr2 (myotubularin related protein 2): involved in, IMP PMID:20410104
- Pick1 (protein interacting with PRKCA 1): involved in, IMP PMID:18297063; IBA
- Itpka (inositol-trisphosphate 3-kinase A): acts upstream of or within, IMP PMID:19890013
- Cntnap2 (contactin associated protein 2): involved in, ISO
- Igf1r (insulin-like growth factor 1 receptor): involved in, IGI with UniProtKB:P15127 (part of insulin receptor signaling pathway; occurs in hippocampal neuron; part of cellular response to amyloid-beta) PMID:19406747
- Insr (insulin receptor): involved in, IGI with Igf1r (part of insulin receptor signaling pathway; occurs in hippocampal neuron; part of cellular response to amyloid-beta) PMID:19406747
- Trem2 (triggering receptor expressed on myeloid cells 2): involved in, ISO

Genes annotated directly: acts upstream of or within, ISO (5):
- Abl2 (ABL proto-oncogene 2, non-receptor tyrosine kinase)
- Ckap5 (cytoskeleton associated protein 5)
- Cttn (cortactin)
- Itga3 (integrin subunit alpha 3)
- Tanc1 (tetratricopeptide repeat, ankyrin repeat and coiled-coil containing 1)
